sfrp5
Homo sapiens, Harmonizome dataset GeneRIF Biological Term Annotations

secreted frizzled-related protein 5. Secreted frizzled-related protein 5 (SFRP5) is a member of the SFRP family that contains a cysteine-rich domain homologous to the putative Wnt-binding site of Frizzled proteins. SFRPs act as soluble modulators of Wnt signaling. SFRP5 and SFRP1 may be involved in determining the polarity of photoreceptor cells in the retina. SFRP5 is highly expressed in the retinal pigment epithelium, and moderately expressed in the pancreas. [provided by RefSeq, Jul 2008] (NCBI Entrez Gene Database, 6425)

Set type: biological term
Association: gene-biological term associations from literature-supported statements describing functions of genes
Measurement: association by literature curation

Genes (11):
- APC (APC regulator of Wnt signaling pathway)
- SFRP2 (secreted frizzled related protein 2)
- MMP7 (matrix metallopeptidase 7)
- SFRP5 (secreted frizzled related protein 5)
- SFRP1 (secreted frizzled related protein 1)
- INS (insulin)
- DKK3 (dickkopf Wnt signaling pathway inhibitor 3)
- MMP14 (matrix metallopeptidase 14)
- SFRP4 (secreted frizzled related protein 4)
- WIF1 (Wnt inhibitory factor 1)
- WNT5A (Wnt family member 5A)
